Organism: Homo sapiens
Source: miEAA, miRWalk GO mature

microRNAs (31):
hsa-let-7b-5p, hsa-miR-1-3p, hsa-miR-100-5p, hsa-miR-122-5p, hsa-miR-124-3p, hsa-miR-1296-5p, hsa-miR-132-3p, hsa-miR-155-5p, hsa-miR-15a-5p, hsa-miR-15b-5p, hsa-miR-16-5p, hsa-miR-186-5p, hsa-miR-19b-3p, hsa-miR-25-3p, hsa-miR-26b-5p, hsa-miR-30a-5p, hsa-miR-30d-5p, hsa-miR-31-5p, hsa-miR-3200-3p, hsa-miR-331-3p, hsa-miR-33a-5p, hsa-miR-34a-5p, hsa-miR-375-3p, hsa-miR-378a-3p, hsa-miR-484,
hsa-miR-708-5p, hsa-miR-877-3p, hsa-miR-92a-3p, hsa-miR-93-3p, hsa-miR-98-5p, hsa-miR-99a-5p

microRNA set: GO0006904 vesicle docking involved in exocytosis
